# Slc28 family of concentrative nucleoside co-transporters (SLC28)

Organism: Drosophila melanogaster
Source: FlyBase gene groups

Members (2):
- CNT1 (Concentrative nucleoside transporter 1)
- CNT2 (Concentrative nucleoside transporter 2)

Identifier: FBgg0000678
Parent terms: subgroup of Transmembrane carrier proteins (SLC)
